trofinetide
Homo sapiens, Probes & Drugs

Targets (7):
- GRIN2D (glutamate ionotropic receptor NMDA type subunit 2D): biochemical pActivity 4.5
- GRIN2C (glutamate ionotropic receptor NMDA type subunit 2C): biochemical pActivity 4.5
- GRIN3B (glutamate ionotropic receptor NMDA type subunit 3B): biochemical pActivity 4.5
- GRIN2B (glutamate ionotropic receptor NMDA type subunit 2B): biochemical pActivity 4.5
- GRIN2A (glutamate ionotropic receptor NMDA type subunit 2A): biochemical pActivity 4.5
- GRIN3A (glutamate ionotropic receptor NMDA type subunit 3A): biochemical pActivity 4.5
- GRIN1 (glutamate ionotropic receptor NMDA type subunit 1): biochemical pActivity 4.5
